Organism: Xenopus laevis
Source: Alliance of Genome Resources disease annotations
Evidence codes: IEA electronic annotation

Associated genes (2):
- il10ra.L (interleukin 10 receptor subunit alpha L homeolog): implicated via orthology, IEA based on IL10RA (Hsa)
- il10ra.S (interleukin 10 receptor subunit alpha S homeolog): implicated via orthology, IEA based on IL10RA (Hsa)

Disease: inflammatory bowel disease 28
An inflammatory bowel disease characterized by autosomal recessive inheritance that has material basis in homozygous or compound heterozygous mutation in the IL10RA gene on chromosome 11q23.
Identifier: DOID:0110899
Synonyms: autosomal recessive inflammatory bowel disease 28; early onset autosomal recessive inflammatory bowel disease 28; IBD28
Parent terms: is a inflammatory bowel disease; is a autosomal recessive disease
